Organism: Caenorhabditis elegans
Source: WormEnrichr library Anatomic Associations WormBase 2018
Set type: genes associated with an anatomical structure

Genes (10):
- egl-18 (Putative transcription factor egl-18)
- hlh-1 (Myoblast determination protein 1 homolog)
- lin-12 (lin-12/Notch intracellular domain)
- pha-1 (F-box domain-containing protein;FTH domain-containing protein)
- fozi-1 (Formin-homology and zinc finger domains protein 1)
- hlh-8 (Twist-related protein)
- pes-1 (Forkhead box protein pes-1)
- elt-6 (Transcription factor elt-6)
- let-381 (Forkhead box protein F)
- fkh-2 (Forkhead box protein fkh-2)

Gene set: dorsal body wall muscle(WBbt:0008389)
